# optic sulcus

Organism: Mus musculus
Source: Alliance of Genome Resources curated wild-type expression
Aspect: anatomical structure

Genes expressed here (3):
- Efna5 (ephrin A5): (TS12, RNA in situ) PMID:8903354
- Pax2 (paired box 2): (TS12, immunohistochemistry) PMID:1457381
- Pax6 (paired box 6): (TS12, RNA in situ) PMID:1687460

Further genes annotated to more specific terms (4):
Gpc1, Adgrv1, Bmp7, Fgf8

Identifier: EMAPA:16199
Parent terms: part of eye
Child terms with annotated genes: optic sulcus neural ectoderm (5)
